autosomal recessive intellectual developmental disorder 14
Mus musculus, Alliance of Genome Resources disease annotations

An autosomal recessive intellectual developmental disorder that has material basis in homozygous mutation in the TECR gene on chromosome 19p13.

Identifier: DOID:0081188
Synonyms: INTELLECTUAL DISABILITY, AUTOSOMAL RECESSIVE 14; mental retardation, autosomal recessive 14; MRT14; TECR-RELATED CONDITION
Parent terms: is a autosomal recessive intellectual developmental disorder
Evidence codes: IEA electronic annotation

Associated genes (1):
- Tecr (trans-2,3-enoyl-CoA reductase): implicated via orthology, IEA based on TECR (Hsa)
